Organism: Macaca mulatta
Source: Gene Ontology annotations
Aspect: cellular component
Evidence codes: IBA biological aspect of ancestor; IEA electronic annotation

Genes annotated directly (4):
- KATNA1: part of, IEA
- KATNB1: part of, IEA; IBA
- KATNAL1: part of, IEA
- KATNBL1: part of, IBA; IEA

GO term: katanin complex
A complex possessing an activity that couples ATP hydrolysis to the severing of microtubules; usually a heterodimer comprising a catalytic subunit (often 60kDa) and a regulatory subunit (often 80 kDa).
Identifier: GO:0008352
Parent terms: is a microtubule associated complex; part of microtubule organizing center
